microRNA set: VHL
Species: Homo sapiens
Database: miEAA, miRTarBase mature

microRNAs (61):
- hsa-miR-101-3p
- hsa-miR-122-5p
- hsa-miR-1248
- hsa-miR-1285-3p
- hsa-miR-1303
- hsa-miR-1304-3p
- hsa-miR-155-5p
- hsa-miR-192-3p
- hsa-miR-193b-5p
- hsa-miR-196a-3p
- hsa-miR-21-5p
- hsa-miR-2276-3p
- hsa-miR-23b-3p
- hsa-miR-24-3p
- hsa-miR-29a-3p
- hsa-miR-29b-3p
- hsa-miR-29c-3p
- hsa-miR-302a-5p
- hsa-miR-3065-3p
- hsa-miR-3152-3p
- hsa-miR-3187-5p
- hsa-miR-3672
- hsa-miR-371a-5p
- hsa-miR-371b-5p
- hsa-miR-372-5p
- hsa-miR-373-5p
- hsa-miR-383-3p
- hsa-miR-3976
- hsa-miR-4282
- hsa-miR-4297
- hsa-miR-4485-5p
- hsa-miR-4524b-3p
- hsa-miR-4662a-5p
- hsa-miR-4797-5p
- hsa-miR-483-5p
- hsa-miR-496
- hsa-miR-508-5p
- hsa-miR-510-5p
- hsa-miR-512-5p
- hsa-miR-5189-5p
- hsa-miR-532-5p
- hsa-miR-5581-5p
- hsa-miR-612
- hsa-miR-616-5p
- hsa-miR-633
- hsa-miR-6512-3p
- hsa-miR-661
- hsa-miR-6720-5p
- hsa-miR-6736-3p
- hsa-miR-6787-3p
- hsa-miR-6802-3p
- hsa-miR-6849-3p
- hsa-miR-6860
- hsa-miR-6864-3p
- hsa-miR-6880-3p
- hsa-miR-6890-3p
- hsa-miR-759
- hsa-miR-766-3p
- hsa-miR-767-5p
- hsa-miR-873-3p
- hsa-miR-939-3p
